# SYNE1-AS1

Organism: Homo sapiens
Source: Enrichr library lncHUB lncRNA Co-Expression
Set type: genes whose expression correlates most with the named gene across public RNA-seq samples
Resource: https://amp.pharm.mssm.edu/lnchub/

Genes (100):
- AFF1 (ALF transcription elongation factor 1)
- AFF4 (ALF transcription elongation factor 4)
- ARHGAP24 (Rho GTPase activating protein 24)
- ARHGAP29 (Rho GTPase activating protein 29)
- ARHGAP31 (Rho GTPase activating protein 31)
- ARHGAP42 (Rho GTPase activating protein 42)
- ARHGEF12 (Rho guanine nucleotide exchange factor 12)
- ATM (ATM serine/threonine kinase)
- BBS12 (Bardet-Biedl syndrome 12)
- BBS9 (Bardet-Biedl syndrome 9)
- BLTP1 (bridge-like lipid transfer protein family member 1)
- BMPR2 (bone morphogenetic protein receptor type 2)
- CACNB4 (calcium voltage-gated channel auxiliary subunit beta 4)
- CAVIN2 (caveolae associated protein 2)
- CC2D2A (coiled-coil and C2 domain containing 2A)
- CCDC148 (coiled-coil domain containing 148)
- CCSER2 (coiled-coil serine rich protein 2)
- CDC42BPA (CDC42 binding protein kinase alpha)
- CDKL1 (cyclin dependent kinase like 1)
- CDKL2 (cyclin dependent kinase like 2)
- CHD9 (chromodomain helicase DNA binding protein 9)
- CHIC1 (cysteine rich hydrophobic domain 1)
- CLIC4 (CLIC family member 4)
- CLN5 (CLN5 lysosomal BMP synthase)
- COL4A3 (collagen type IV alpha 3 chain)
- COL4A4 (collagen type IV alpha 4 chain)
- CREBRF (CREB3 regulatory factor)
- DIP2C (DIP2 acetate--CoA ligase C (putative))
- DIXDC1 (DIX domain containing 1)
- DNAAF9 (dynein axonemal assembly factor 9)
- DNAH7 (dynein axonemal heavy chain 7)
- DNAJB14 (DnaJ heat shock protein family (Hsp40) member B14)
- DOCK1 (dedicator of cytokinesis 1)
- DOCK4 (dedicator of cytokinesis 4)
- DYNC2H1 (dynein cytoplasmic 2 heavy chain 1)
- ERCC6L2 (ERCC excision repair 6 like 2)
- FAT4 (FAT atypical cadherin 4)
- FBXL5 (F-box and leucine rich repeat protein 5)
- FER (FER tyrosine kinase)
- GLIS3 (GLIS family zinc finger 3)
- GLS (glutaminase)
- HCFC2 (host cell factor C2)
- HDX (highly divergent homeobox)
- HIPK3 (homeodomain interacting protein kinase 3)
- ITGAV (integrin subunit alpha V)
- KANSL1L (KAT8 regulatory NSL complex subunit 1 like)
- KPNA5 (karyopherin subunit alpha 5)
- LATS2 (large tumor suppressor kinase 2)
- LDHAL6B (lactate dehydrogenase A like 6B)
- MBD5 (methyl-CpG binding domain protein 5)
- MTR (5-methyltetrahydrofolate-homocysteine methyltransferase)
- MYO9A (myosin IXA)
- NR3C1 (nuclear receptor subfamily 3 group C member 1)
- PDE4D (phosphodiesterase 4D)
- PIK3C2A (phosphatidylinositol-4-phosphate 3-kinase catalytic subunit type 2 alpha)
- PJA2 (praja ring finger ubiquitin ligase 2)
- PKD2 (polycystin 2, transient receptor potential cation channel)
- PLEKHM3 (pleckstrin homology domain containing M3)
- POLK (DNA polymerase kappa)
- PPP2R3A (protein phosphatase 2 regulatory subunit B''alpha)
- PRDM5 (PR/SET domain 5)
- PRICKLE2 (prickle planar cell polarity protein 2)
- PRKAA2 (protein kinase AMP-activated catalytic subunit alpha 2)
- PRKAR1A (protein kinase cAMP-dependent type I regulatory subunit alpha)
- PTPN4 (protein tyrosine phosphatase non-receptor type 4)
- PTPRG (protein tyrosine phosphatase receptor type G)
- PURA (purine rich element binding protein A)
- RAPGEF2 (Rap guanine nucleotide exchange factor 2)
- SASH1 (SAM and SH3 domain containing 1)
- SBF2 (SET binding factor 2)
- SERINC1 (serine incorporator 1)
- SLC2A13 (solute carrier family 2 member 13)
- SLC35F5 (solute carrier family 35 member F5)
- SNRK (SNF related kinase)
- SNX29 (sorting nexin 29)
- SPAG9 (sperm associated antigen 9)
- SPART (spartin)
- STX7 (syntaxin 7)
- STXBP4 (syntaxin binding protein 4)
- SYNE1 (spectrin repeat containing nuclear envelope protein 1)
- SYNE2 (spectrin repeat containing nuclear envelope protein 2)
- TBC1D19 (TBC1 domain family member 19)
- TBCEL (tubulin folding cofactor E like)
- TEAD1 (TEA domain transcription factor 1)
- TMEM245 (transmembrane protein 245)
- TNS1 (tensin 1)
- TOR1AIP1 (torsin 1A interacting protein 1)
- TRIM23 (tripartite motif containing 23)
- TRPC1 (transient receptor potential cation channel subfamily C member 1)
- TTC28 (tetratricopeptide repeat domain 28)
- UTRN (utrophin)
- WDFY3 (WD repeat and FYVE domain containing 3)
- WDR74 (WD repeat domain 74)
- WWC2 (WW and C2 domain containing 2)
- ZBTB20 (zinc finger and BTB domain containing 20)
- ZC3H12C (zinc finger CCCH-type containing 12C)
- ZC3H6 (zinc finger CCCH-type containing 6)
- ZNF124 (zinc finger protein 124)
- ZSCAN23 (zinc finger and SCAN domain containing 23)
- ZYG11B (zyg-11 family member B, cell cycle regulator)
